Transcription factor: LAMTOR5 (late endosomal/lysosomal adaptor, MAPK and MTOR activator 5)
Species: Homo sapiens
Database: TransmiR v3, literature

Repressed microRNAs (1):
- hsa-mir-503: PMID 24464787
